Organism: Arabidopsis thaliana
Source: Plant Cistrome DAP-seq (O'Malley et al. 2016) (part 2 of 2)
Assay: DAP-seq on native, methylated leaf genomic DNA
Peaks: 11354
Target rule: peak summit from 1,000 bp upstream to 200 bp downstream of the gene start

Genes with a peak near their start, continued:
AT4G16141, AT4G16442, AT4G16447, AT4G16451, AT4G16680, AT4G16695, AT4G16720, AT4G16748, AT4G16807, AT4G17240, AT4G17245, AT4G17250, AT4G17360, AT4G17370, AT4G17565, AT4G17660, AT4G17720, AT4G17760, AT4G17960, AT4G17998, AT4G18180, AT4G18220, AT4G18450, AT4G18630, AT4G18815,
AT4G18840, AT4G18930, AT4G19010, AT4G19060, AT4G19095, AT4G19180, AT4G19200, AT4G19220, AT4G19360, AT4G19410, AT4G19740, AT4G19830, AT4G19880, AT4G19970, AT4G20040, AT4G20095, AT4G20325, AT4G20760, AT4G20800, AT4G20930, AT4G21240, AT4G21630, AT4G22160, AT4G22165, AT4G22170,
AT4G22250, AT4G22560, AT4G22740, AT4G22758, AT4G22900, AT4G22940, AT4G22980, AT4G23040, AT4G23050, AT4G23350, AT4G23370, AT4G23380, AT4G23390, AT4G23520, AT4G23530, AT4G23720, AT4G23730, AT4G23770, AT4G23870, AT4G24025, AT4G24030, AT4G24060, AT4G24204, AT4G24300, AT4G24310,
AT4G24420, AT4G24550, AT4G24565, AT4G24710, AT4G25150, AT4G25433, AT4G25870, AT4G25980, AT4G26130, AT4G26390, AT4G26483, AT4G26490, AT4G26540, AT4G26660, AT4G26675, AT4G26701, AT4G26710, AT4G26790, AT4G26950, AT4G27240, AT4G27415, AT4G27435, AT4G27560, AT4G27595, AT4G27620,
AT4G27660, AT4G27810, AT4G27885, AT4G27890, AT4G28080, AT4G28100, AT4G28290, AT4G28300, AT4G28330, AT4G28430, AT4G28690, AT4G28800, AT4G28811, AT4G29033, AT4G29035, AT4G29070, AT4G29100, AT4G29450, AT4G29570, AT4G29590, AT4G29600, AT4G29650, AT4G29680, AT4G29920, AT4G29960,
AT4G30020, AT4G30330, AT4G30350, AT4G30500, AT4G30940, AT4G31030, AT4G31240, AT4G31248, AT4G31250, AT4G31265, AT4G31270, AT4G31290, AT4G31360, AT4G31460, AT4G31620, AT4G31660, AT4G31740, AT4G31830, AT4G31985, AT4G32140, AT4G32330, AT4G32350, AT4G32360, AT4G32600, AT4G32700,
AT4G32785, AT4G32820, AT4G32860, AT4G32870, AT4G32924, AT4G32930, AT4G32990, AT4G33110, AT4G33160, AT4G33170, AT4G33440, AT4G33590, AT4G33700, AT4G33960, AT4G33980, AT4G34220, AT4G34540, AT4G34555, AT4G34588, AT4G34600, AT4G34750, AT4G34760, AT4G35540, AT4G35660, AT4G35720,
AT4G35733, AT4G35750, AT4G35850, AT4G35987, AT4G36080, AT4G36140, AT4G36180, AT4G36190, AT4G36430, AT4G36470, AT4G36520, AT4G36660, AT4G36840, AT4G36860, AT4G36970, AT4G37022, AT4G37080, AT4G37100, AT4G37110, AT4G37180, AT4G37210, AT4G37225, AT4G37235, AT4G37240, AT4G37250,
AT4G37445, AT4G37550, AT4G37660, AT4G37690, AT4G37860, AT4G38050, AT4G38070, AT4G38215, AT4G38670, AT4G38780, AT4G38781, AT4G38790, AT4G38825, AT4G39040, AT4G39150, AT4G39160, AT4G39170, AT4G39240, AT4G39360, AT4G39700, AT4G39753, AT4G39790, AT4G39840, AT4G39900, AT4G39985,
AT4G40045, AT5G01020, AT5G01030, AT5G01110, AT5G01200, AT5G01300, AT5G01365, AT5G01430, AT5G01440, AT5G01445, AT5G01480, AT5G01542, AT5G01660, AT5G01700, AT5G01720, AT5G01740, AT5G01990, AT5G02140, AT5G02330, AT5G02435, AT5G02440, AT5G02502, AT5G02505, AT5G02510, AT5G02580,
AT5G02700, AT5G02710, AT5G02760, AT5G02930, AT5G02940, AT5G02950, AT5G03130, AT5G03220, AT5G03230, AT5G03460, AT5G03640, AT5G03750, AT5G03820, AT5G03830, AT5G03905, AT5G04267, AT5G04310, AT5G04350, AT5G04550, AT5G04680, AT5G04780, AT5G04885, AT5G04980, AT5G05010, AT5G05140,
AT5G05190, AT5G05365, AT5G05790, AT5G05795, AT5G06130, AT5G06330, AT5G06470, AT5G06480, AT5G06490, AT5G06610, AT5G06670, AT5G06810, AT5G07020, AT5G07040, AT5G07152, AT5G07330, AT5G07360, AT5G07800, AT5G07810, AT5G07940, AT5G08010, AT5G08180, AT5G08200, AT5G08350, AT5G08480,
AT5G08670, AT5G08680, AT5G09300, AT5G09345, AT5G09445, AT5G09460, AT5G09461, AT5G09462, AT5G09463, AT5G09800, AT5G10020, AT5G10040, AT5G10278, AT5G10290, AT5G10340, AT5G10350, AT5G10460, AT5G10570, AT5G10650, AT5G10750, AT5G10820, AT5G10830, AT5G10890, AT5G10970, AT5G10990,
AT5G11020, AT5G11070, AT5G11130, AT5G11140, AT5G11325, AT5G11360, AT5G11370, AT5G11410, AT5G11470, AT5G11870, AT5G11900, AT5G11990, AT5G12043, AT5G12150, AT5G12190, AT5G12236, AT5G12310, AT5G12320, AT5G12360, AT5G12420, AT5G12460, AT5G12890, AT5G12900, AT5G12910, AT5G12930,
AT5G13090, AT5G13370, AT5G14210, AT5G14370, AT5G14480, AT5G14495, AT5G14520, AT5G14770, AT5G14920, AT5G14970, AT5G15560, AT5G15640, AT5G15660, AT5G15670, AT5G15750, AT5G15790, AT5G15815, AT5G15820, AT5G15845, AT5G15948, AT5G15950, AT5G16010, AT5G16285, AT5G16286, AT5G16360,
AT5G16380, AT5G16450, AT5G16567, AT5G16610, AT5G16680, AT5G16720, AT5G17270, AT5G17570, AT5G17590, AT5G17630, AT5G17670, AT5G17700, AT5G17760, AT5G17795, AT5G17840, AT5G17847, AT5G17850, AT5G17960, AT5G17980, AT5G18130, AT5G18260, AT5G18310, AT5G18430, AT5G18490, AT5G18500,
AT5G18980, AT5G19060, AT5G19190, AT5G19700, AT5G19950, AT5G19960, AT5G20060, AT5G20120, AT5G20810, AT5G20840, AT5G20885, AT5G20940, AT5G21030, AT5G21105, AT5G21970, AT5G22070, AT5G22120, AT5G22180, AT5G22190, AT5G22210, AT5G22310, AT5G22430, AT5G22450, AT5G22550, AT5G22780,
AT5G22810, AT5G22850, AT5G22930, AT5G23027, AT5G23170, AT5G23240, AT5G23350, AT5G23360, AT5G23370, AT5G23390, AT5G23400, AT5G23460, AT5G23480, AT5G23830, AT5G23890, AT5G23970, AT5G24165, AT5G24210, AT5G24240, AT5G24250, AT5G24390, AT5G24600, AT5G24610, AT5G24620, AT5G24760,
AT5G25030, AT5G25040, AT5G25050, AT5G25240, AT5G25280, AT5G25475, AT5G25580, AT5G25590, AT5G25770, AT5G25840, AT5G26080, AT5G26090, AT5G26100, AT5G26280, AT5G26290, AT5G26300, AT5G26330, AT5G26620, AT5G26630, AT5G26730, AT5G26800, AT5G26805, AT5G26848, AT5G26912, AT5G26990,
AT5G27220, AT5G27530, AT5G28040, AT5G28400, AT5G29054, AT5G32619, AT5G35050, AT5G35430, AT5G35580, AT5G35610, AT5G35960, AT5G36190, AT5G36200, AT5G37160, AT5G37210, AT5G37220, AT5G37310, AT5G37474, AT5G37478, AT5G37840, AT5G38000, AT5G38170, AT5G38212, AT5G38270, AT5G38440,
AT5G38570, AT5G38690, AT5G38760, AT5G39250, AT5G39380, AT5G39471, AT5G39480, AT5G39580, AT5G39581, AT5G39770, AT5G39785, AT5G39850, AT5G40150, AT5G40155, AT5G40470, AT5G40540, AT5G40600, AT5G40620, AT5G40630, AT5G40700, AT5G40710, AT5G40855, AT5G40860, AT5G40960, AT5G40970,
AT5G41050, AT5G41060, AT5G41100, AT5G41250, AT5G41450, AT5G41620, AT5G41730, AT5G41740, AT5G41750, AT5G41760, AT5G41810, AT5G41960, AT5G42053, AT5G42200, AT5G42250, AT5G42280, AT5G42360, AT5G42405, AT5G42430, AT5G42570, AT5G42660, AT5G42720, AT5G42860, AT5G43000, AT5G43200,
AT5G43210, AT5G43240, AT5G43535, AT5G43680, AT5G43790, AT5G43910, AT5G43960, AT5G44080, AT5G44090, AT5G44150, AT5G44260, AT5G44306, AT5G44495, AT5G44500, AT5G44565, AT5G44720, AT5G44910, AT5G45000, AT5G45120, AT5G45180, AT5G45190, AT5G45310, AT5G45320, AT5G45470, AT5G45475,
AT5G45540, AT5G45580, AT5G45720, AT5G45740, AT5G45745, AT5G45850, AT5G46010, AT5G46080, AT5G46310, AT5G46710, AT5G46850, AT5G46874, AT5G47060, AT5G47150, AT5G47170, AT5G47180, AT5G47190, AT5G47440, AT5G47540, AT5G47610, AT5G47660, AT5G47690, AT5G47730, AT5G47740, AT5G47790,
AT5G47800, AT5G47900, AT5G47970, AT5G48060, AT5G48175, AT5G48190, AT5G48200, AT5G48465, AT5G48490, AT5G48500, AT5G48630, AT5G48640, AT5G48650, AT5G48657, AT5G48660, AT5G48800, AT5G48940, AT5G48970, AT5G49040, AT5G49050, AT5G49170, AT5G49215, AT5G49260, AT5G49320, AT5G49350,
AT5G49440, AT5G49530, AT5G49610, AT5G49640, AT5G49690, AT5G49700, AT5G49800, AT5G49900, AT5G50010, AT5G50011, AT5G50012, AT5G50120, AT5G50150, AT5G50290, AT5G50780, AT5G50801, AT5G50860, AT5G50900, AT5G50915, AT5G51110, AT5G51190, AT5G51260, AT5G51570, AT5G51650, AT5G51795,
AT5G51880, AT5G51920, AT5G52070, AT5G52280, AT5G52430, AT5G52882, AT5G52940, AT5G53020, AT5G53050, AT5G53140, AT5G53144, AT5G53240, AT5G53320, AT5G53330, AT5G53486, AT5G53500, AT5G53570, AT5G53592, AT5G53680, AT5G53740, AT5G53750, AT5G53780, AT5G53790, AT5G53880, AT5G54170,
AT5G54210, AT5G54240, AT5G54360, AT5G54700, AT5G55140, AT5G55180, AT5G55507, AT5G55530, AT5G55830, AT5G56040, AT5G56050, AT5G56060, AT5G56120, AT5G56220, AT5G56365, AT5G56430, AT5G56440, AT5G56460, AT5G56480, AT5G56520, AT5G56530, AT5G56745, AT5G56790, AT5G56810, AT5G56880,
AT5G56920, AT5G56990, AT5G57060, AT5G57130, AT5G57330, AT5G57391, AT5G57480, AT5G57500, AT5G57580, AT5G57710, AT5G57887, AT5G58000, AT5G58110, AT5G58120, AT5G58200, AT5G58340, AT5G58610, AT5G58640, AT5G59000, AT5G59050, AT5G59105, AT5G59170, AT5G59360, AT5G59390, AT5G59540,
AT5G59790, AT5G60400, AT5G60580, AT5G60650, AT5G60700, AT5G60820, AT5G61120, AT5G61190, AT5G61330, AT5G61412, AT5G61495, AT5G62080, AT5G62420, AT5G62576, AT5G62620, AT5G62660, AT5G62800, AT5G62820, AT5G62890, AT5G62900, AT5G62910, AT5G62950, AT5G63063, AT5G63135, AT5G63180,
AT5G63250, AT5G63260, AT5G63710, AT5G64030, AT5G64220, AT5G64341, AT5G64342, AT5G64343, AT5G64650, AT5G64710, AT5G64735, AT5G65000, AT5G65005, AT5G65120, AT5G65170, AT5G65240, AT5G65250, AT5G65300, AT5G65445, AT5G65575, AT5G65580, AT5G65660, AT5G65687, AT5G65760, AT5G65920,
AT5G66050, AT5G66370, AT5G66440, AT5G66500, AT5G66560, AT5G66580, AT5G66815, AT5G66817, AT5G66820, AT5G67000, AT5G67090, AT5G67120, AT5G67170, AT5G67350, AT5G67460, AT5G67490, AT5G67630, ATAUX2-11, ATB' DELTA, ATBETAFRUCT4, ATBRXL2, ATCHX1, ATCHX7, ATCHX8, ATCSLC08,
ATG18D, ATG18G, ATGP4, ATK2, ATL3, ATL4, ATL4H, ATL9, ATLP-1, ATM1, ATMND1, ATMPK13, ATMYC1, ATP3, ATPK7, ATPMEPCRD, AtS40-3, ATSDI1, ATTPS6, AUG2, AUG4, AUG7, AUR1, AVA-P2, AVP1,
AZG2, B120, BAK1, BAM3, BAM4, BAS1, BB, BBX12, BBX13, BBX15, BBX17, BBX19, BBX26, BBX29, BBX8, BCA3, BCE2, BEE2, BET10, BETA-VPE, BG5, BGAL1, BGAL14, BGAL3, BGAL9,
BGLU10, BGLU28, BGLU36, BGLU6, BG_PPAP, bHLH071, bHLH104, bHLH121, BIK1, BKI1, BLH11, BLH7, BLI, BLT, BOA, BOB1, BON3, BPA1, BPC3, BRG2, BRG3, BRH1, BRIZ1, BRK1, BRL1,
BRXL4, BSK11, BSK5, BSK6, BSK8, BSMT1, BTI2, BUBR1, bZIP16, bZIP2, BZIP27, bZIP4, bZIP5, bZIP52, BZIP53, bZIP7, bZIP70, BZIP9, BZO1, BZS1, C/VIF1, CAB2, CAM5, CAM8, CAND1,
CARA, CASP, CASP1, CAT8, CB5-C, CB5-E, CBF4, CBSX5, CCB1, CCH, CCP2, CDC20.4, cdc2cAt, CDF2, CDPK6, CDPK9, CDS4, CDT1, CERK1, CH1, CHLI2, CHR38, CHUP1, CHX12, CHX18,
CHX20, CHX21, CHX24, CHX3, CIB1, CIB5, CID4, CID7, CID9, CIL, CIP1, CIP8, CIPK8, CKA1, ckl12, CKS, CKX6, CLE16, CLE17, CLE19, CLE22, CLE41, CLE42, CLE44, CLE9,
CLP2, CLPB2, CLPR1, CLT3, CML30, CMPG2, CMT2, CNGC15, CNGC8, CO, COI1, COL9, COX17, CP12-1, CP12-3, cpHsc70-2, CPK22, Cpn60beta2, CPSF160, cPT9, CR4, CRCK3, CRF1, CRF12, CRF2,
CRF4, CRF6, CRK1, CRK11, CRK18, CRK19, CRK2, CRK27, CRK3, CRLK2, CRN, CRR3, CRR6, CRT1, CRY2, CSD2, CSLA02, CSLA10, CSLD2, CSN5A, CSP3, CSY1, CSY2, CTF2B, CTF7,
CUC1, CUL1, CVL1, CVP2, CWINV2, CXE12, CYCA1;1, CYCA1;2, CYCA2;4, CYCA3;3, CYCB1;3, CYCB2;2, CYCB2;4, CYCB3;1, CYCD3;2, CYCD3;3, CYP51G1, CYP702A8, CYP708A2, CYP709B1, CYP711A1, CYP715A1, CYP71A23, CYP71A25, CYP71B12,
CYP71B29, CYP71B36, CYP722A1, CYP76C3, CYP77B1, CYP78A8, CYP78A9, CYP81D1, CYP81G1, CYP84A4, CYP86A2, CYP98A9, CZF1, D27, DA1, DABB1, DAG1, DAG2, DAR2, DAR6, DBP1, DCL1, DCL3, DDI1, DEK1,
DEL1, DEL2, DELTA-OAT, DFO, DGK2, DGK6, DGK7, DGL, DGR1, DHDPS1, DIC2, DIR1, DJ1A, DJ1D, DL1C, DMP2, DOF2, DOT5, DPA, DPA4, DPMS3, DREB19, DREB2B, DRNL, DSEL,
DSI-1VOC, DTA2, DUF8, DWA2, DXPS1, DXR, DYL1, E2F3, EB1a, EBF1, EBS3, EC1.2, EC1.4, ECA1, ECA2, ECIP1, ECT11, ECT2, ECT3, ECT5, ECT7, EDA12, EDA14, EDA16, EDA21,
EDA32, EDE1, EDF3, EDL3, EDR1, EDS16, EDS5, EEL, EFE, EHB1, EHD1, EIF4A-2, EIF4A1, EIL2, EIL3, ELF3, ELF4, ELF4-L1, ELO1, ELO3, EMB1030, EMB1080, emb1129, emb1379, emb1381,
emb1427, emb1441, EMB1444, EMB1467, EMB1865, EMB2217, EMB2279, EMB2369, emb2738, EMB2794, EMB2799, EMB3006, EMB3011, EMB3105, EMB3123, EMB3144, EMF1, ENGase85B, ENOC, ENODL14, ENODL15, ENODL16, ENODL4, ENODL5, ENODL9,
ENT6, EOL1, EP3, EPS1, ERD1, ERD15, ERD4, ERD6, ERD7, ERF104, ERF7, ERG28, ESL1, ETO1, EXL6, EXL7, EXO, EXO70B1, EXO70H4, EXPA14, EXPA15, EXPA4, EXPA9, EXT3, F8H,
FAD2, FAF2, FAP2, FAS1, FAS2, FBA4, FBH2, FBP, FBS4, FBW2, FD, FDH, FDM1, FED A, Fes1A, Fh5, FH6, FHL, FIM1, FKD1, FLA12, FLA6, FLC, FLD, FLS2,
FLS6, FMA, FMO, FMO GS-OX5, FNR2, FOA1, FOLK, FQR1, FRD3, FRI, FRS4, FTIP1, FTSZ2-1, FUR1, FUT12, FUT2, FUT5, FWA, FZR2, G-TMT, G6PD1, GA2OX2, GA2OX4, GA3OX3, GAD4,
GAE4, GAE5, GAE6, GAI, GALS1, GALT1, GAT1_2.1, GATA1, GATA12, GATA14, GATA19, GATA23, GATA27, GATA3, GATA5, GATL10, GATL5, GBF6, GCP2, GDPD4, GDU4, GH3.9, GH9A3, GH9B8, GH9C2,
GHR1, GID1B, GID1C, GL3, GLB1, GLDH, GLR2.4, GLR2.9, GLR3.6, GLTP2, GLU1, GLX1, GLX2-1, GLYI8, GMII, GONST4, GOX2, GPAT5, GPDHp, GPK1, GPP1, GPT1, GR-RBP3, GRF1, GRF5,
GRF6, GRI, GRP-3, GRP16, GRP2B, GS2, GSL04, GSL05, GSL11, GSL12, GSTF10, GSTL2, GSTL3, GSTU25, GT13, GTE6, GTE7, GulLO3, GulLO4, GUS1, GUS2, GUS3, GUT1, GUT2, HA11,
HA5, HAB1, HAC5, HAM4, HAT1, HAT2, HAT9, HB-2, HB1, HB20, HB22, HB23, HB28, HB32, HBP1, HCF106, HCF164, HCF243, HCT, HDA15, HDA9, HDG1, HDG12, HDG4, HDG7,
HEB1, HEMA2, HEMG2, HGO, HIPP27, HIR2, HISN6B, HIT3, HK1, HK2, HKT1, HMG2, HMGB6, HO4, HON5, HP6, HRB1, HSF1, HSL1, HSP60, Hsp70-2, HSP91, HTA2, HTB2, HUA2,
HVA22F, HXK3, HYH, HYR1, IAA11, IAA15, IAA18, IAGLU, IAR3, IAR4, IBR5, ICK1, ICK3, ICU2, IDD1, IDD14, IDD16, IDD7, IDH-III, IDN2, ILL1, ILP1, ILR1, IMPA-5, IMPA-6,
IMPA-7, IP5PII, IQD12, IQD14, iqd2, IQD25, IQD29, iqd33, IQD5, IREG1, IRT3, IRX15-L, ISU1, ITN1, ITPK4, J8, JMJ18, KAC1, KAN3, KAT1, KCO3, KCS4, KEA2, KEA4, KINESIN-13A,
KIWI, KLCR2, KNAT4, KNAT7, KNU, KRP6, KT5, KTF1, KUF1, KUP6, KUP9, LAC8, LACS3, LACS9, LARP1a, LAX1, LBD15, LBD4, LBO1, LCR, LCR23, LCR29, LCR3, LCR30, LCR31,
LCR33, LCR39, LCR57, LCR69, LCR7, LCR82, LD, LDA, LEJ2, LEP, LEW1, LGO, LGT8, LHCA4, LHCB2.1, LHCB4.3, LHT2, LHW, LINC1, LIP1, LNG1, LNO1, LOG4, LOG5, LOJ,
LOL2, LOX3, LOX4, LPAT4, LPP2, LPP3, LPP4, LPPbeta, LPR1, LpxK, LSM1B, LSM2, LSMT-L, LTI78, LUG, LUH, LUL4, LUP1, LUP2, MAKR2, MAKR5, MAN1, MAP2B, MAP3KA, MAP65-7,
MAP70-2, MAPKKK5, MAPKKK6, MBD9, MC7, MC8, MCA1, MCM5, MED19A, MEE14, MEE18, MEE21, MEE40, MEE45, MEE55, MEE59, MEE62, MEE65, MEF3, MES10, MES11, MES14, MES15, MES16, MES3,
MES5, MES7, MFDX1, MFP2, MGH3, MGL, MIOX5, MIR157a, MIR158a, MIR158b, MIR160b, MIR160c, MIR162a, MIR166b, MIR166e, MIR167c, MIR168a, MIR169b, MIR172a, MIR172d, MIR394b, MIR395e, MIR395f, MIR397a, MIR398a,
MIR399a, MIR399c, MIR407, MIR418, MIR426, MIR822, MIR829, MIR834, MIR837, MIR849, MIR862, MIR866, MIR867, MKK3, MKK4, MLO10, MLO12, MLO2, MLO6, MLP168, MMD1, MMT, MNS2, MOD1, MP,
MPC, MPK17, MPK9, MRD1, MS5, MSD1, mSFC1, MSI1, MSL5, MSL6, MSL9, MT2A, MT2B, MTM1, MTM2, MTO2, MUB1, MUM2, MYB0, MYB102, MYB104, MYB109, MYB111, MYB119, MYB17,
MYB19, MYB22, MYB3, MYB305, MYB36, MYB37, MYB3R-4, MYB49, MYB50, MYB59, MYB6, MYB61, MYB63, MYB69, MYB79, MYB80, MYB82, MYB84, MYB86, MYB99, MYBC1, MYR1, NAC004, NAC005, NAC014,
NAC019, NAC027, NAC028, NAC044, NAC045, NAC050, NAC052, NAC053, NAC062, NAC064, NAC073, NAC096, NAC100, NAC101, NAC103, NAC3, NAC6, NADP-ME2, NADP-ME3, NAGS2, NANA, NAS4, NAT7, NAT8, NCED3,
NCED6, NCLPP7, NdhN, NDP1, NDPK2, NEK5, Nek7, NET1C, NET1D, NF-YA3, NF-YA6, NF-YB11, NF-YB12, NF-YC11, NF-YC3, NFU1, NFU3, NG1, NGA4, NHL12, NHL25, NHX3, NIK2, NIK3, NIMIN-2,
NKS1, NLP7, NodGS, NOL, NPGR2, NPH4, NRAMP1, NRAMP2, NRAMP3, NRP1, NRPB3, NRPB6A, NRPD1A, NRS/ER, NRT1.8, NRT1.9, NSH3, NSP1, NSP5, NST-K1, NST1, NTL, NTL9, NUA, NUDT2,
NUDT3, NUDT5, NUDT8, NUDX25, NUDX27, NUFIP, NUP1, NVL, OBE1, OBP2, OBP3, OFP1, OFP12, OFP17, OFP2, OFP6, OLEO3, OMT1, OPR3, OPS, OPT3, ORC3, ORP4C, OTP43, OVA1,
OVA2, OXS2, OXS3, PA200, PAB1, PAC1, PAD1, PAD3, PAG1, PAHX, PAO5, PAP1, PAP13, PAP17, PAP19, PAP2, PAP20, PAP29, PAPS3, PARP1, PATL1, PBE1, PBL1, PBRP, PCL1,
PCME, PCR11, PDCB4, PDE135, PDF2.1, PDIL1-4, PDIL1-5, PDLP3, PDLP6, PEI1, PEPC1, PERK1, PERK12, PERK8, PES2, PEX11A, PEX11C, PFA-DSP1, PFA-DSP2, PFD6, PFK4, PFK5, PG1, PGA4, PGDH,
PGIP1, PGK1, PGL4, PGP1, PGR3, PGSIP3, PHB, PHB3, PHB7, PHIP1, PHP, PHT1;2, PHT1;8, PHT3;3, PHT4;2, PHV, PHYB, PHYE, PI, PID, PIMT1, PIN3, PIN4, PIN6, PIP1;5,
PIP1B, PIP1C, PIP5K2, PIP5K3, PIP5K4, PIP5K9, PIRL1, PIS2, PKT3, PLA-I{gamma}1, PLC1, PLDALPHA3, PLDGAMMA1, PLL1, PLL4, PLP3a, PLR1, PMEAMT, PnsB4, POL, POLGAMMA1, POR C, PP2-A1, PP2-A10, PP2-A13,
PP2-A2, PP2-B5, PPAN, PPC2, PPC3, PPL1, pPLAIIIbeta, PPX2, PRAF1, PRK4, PRL, PRL1, PRMT3, PRMT4A, PROPEP2, PROPEP3, PRP4, PRR3, PRS, PSAG, PSBP-1, PSD, PSK1, PSK4, PSK5,
PSRP2, PSY1R, PTAC2, PTAC7, PTF1, PTI1-4, PTL, PTM, PUB13, PUB17, PUB22, PUB29, PUB4, PUM17, PUM18, PUM3, PUM4, PUM5, PUP2, PUP5, PUX1, PUX3, PUX4, PWD, PWP2,
PXY, PYD1, PYK10, PYL11, PYL4, QUL2, RAB1A, RABA1c, RABA1d, RABA2c, RABA4B, RAC10, RAC6, RAD23D, RAD4, RAD9, RALFL13, RALFL3, RAP74, RBL14, RBL2, RBL4, RBP47C, RCF3, RCI2A,
RCY1, RD26, REM22, REP, REV, REV1, RGE1, RGF1, RGF5, RGLG2, RGS1, RHA1A, RHA2B, RHD1, RHD6, RHM3, RHS8, RIC7, RIN4, RIP1, RIP2, RIP4, RK2, RKP, RLK4,
RLP13, RLP19, RLP24, RLP26, RLP29, RLP38, RLP46, RLP55, RLP56, RLP7, RNS3, ROC1, ROC7, ROF1, ROPGEF10, ROPGEF11, ROPGEF13, ROPGEF8, RPA2, RPK2, RPL, RPL12-B, RPL9, RPS14, RPS17,
RPS2, RPS28, RPS4, RPS6, RPT2, RPT5B, RPT6A, RR2, RR22, RRP41, RRS1, RSL4, RTFL10, RTFL2, RTFL21, RTFL6, RUL1, RUP1, RUXF, RVE2, SAC51, SAM1, SAP130a, SARK, SAT32,
SBT4.12, SC3, SCAB1, SCE1, SCL30, SCO3, SCPL15, SCPL27, scpl28, SCPL45, scpl50, SCR, SCRL20, SCY1, SD1-29, SD2-5, SDG29, SDG37, SDH4, SDH8, SDP6, SDR1, SDS, SDT, SE,
SEC8, SEOR1, SEP2, SERK1, SERK2, SETH6, SEU, SFH3, SFP1, SGA2, SGR9, SHA, SHM7, SHN1, SHP2, SHV3, SHW1, SIAR1, SIP2;1, SIR, SK 11, SK2, SK4, SK41, SKIP2,
SKIP5, SKOR, sks17, sks18, sks9, SLAH2, SLD2, SLK1, SLY1, SmD3, SMP2, SNAP33, SNF4, SNM1, SNOR105, SOB3, SOFL2, SOG1, SOL1, SON1, SOS3, SOT16, SP1L2, SP1L4, SPA4,
SPC98, SPDS1, SPDS2, SPI, SPK1, SPL, SPL10, SPL15, SPL5, SPP1, SPPL3, SPPL4, SPS1, SPS2F, SPS3F, SR1, SR34b, SRF1, SRF2, SRF6, SRF7, SRFR1, SRO2, SRS5, SRT2,
SS3, STH, STOMAGEN, STP4, STT3A, STY17, SUA, SUC5, SULTR1;3, SUMO5, SUR1, SUS3, SUS6, SUT4, SUVH5, SUVH9, SVL3, SVL4, SWC2, SWEET12, SWEET4, SWEET9, SYP112, SYP21, SYP23,
SYP31, SYP41, SYP42, SYP43, SYP52, SYP73, SYTB, SYTD, TAF2, TAG1, TAP38, TAPX, TAS1A, TAS1B, TAS1C, TBL14, TBL26, TBL32, TBL36, TBL42, TBL43, TBL45, TBP2, TCP20, TCP4,
TCX2, TES, TET12, TET14, TET5, TET9, TFL1, TGA9, TGG1, TH8, THA1, THY-1, Tic20-V, TIC21, Tic22-III, Tic32-IVa, TIFY8, TIM17-2, TIM8, TIR1, TKI1, TLP-3, TLP1, TLP3, TLP8,
TLP9, TMK1, TMKL1, TMN6, TMT1, tny, TOC120, TOC132, TOC34, TOC64-V, TOE2, TOM20-3, TOM22-V, TOPP6, TPLATE, TPPE, TPR14, TPR16, TPR2, TPS7, TRFL6, TRFL7, TRM10, TRM13, TRM14,
TRM15, TRM24, TRM26, TRM28, TRM30, TRM31, TRN2, TRP1, TSA1, TSD2, TT12, TT16, TT7, TUB7, TUBG1, TWD1, TY1, TYRDC, U2.4, U3B, UAP56a, UBA1A, UBC18, UBC29, UBC30,
UBC35, UBC6, UBL5, UBP15, UBP16, UBP18, UBP19, UBP1A, UBQ10, UBQ9, UCC2, UCP5, UGE3, UGT71B5, UGT71C3, UGT72B3, UGT73B3, UGT74D1, UGT75B1, UGT76B1, UGT76C2, UGT78D3, UGT85A1, UGT85A7, UMAMIT15,
UMAMIT31, UMAMIT9, UNE12, UNE9, UPL4, UTR2, UVR3, VAL3, VAMP713, VAMP725, VAP27-2, VAT1, VATG3, VCL1, VDAC2, VEL1, VGDH2, VHA-A3, VIK, VLN2, VLN4, VPS15, VPS26B, VPS28-1, VPS35C,
VPS46.2, VPS60.1, VTE5, WAKL1, WAVE2, WHY3, WIH1, WIH2, WIP1, WIP3, WNK2, WNK7, WOX13, WOX2, WOX4, WOX8, WPP1, WRKY14, WRKY15, WRKY17, WRKY18, WRKY2, WRKY20, WRKY21, WRKY24,
WRKY25, WRKY29, WRKY31, WRKY32, WRKY39, WRKY4, WRKY51, WRKY59, WRKY62, WRKY65, WRKY66, WRKY70, WRKY8, XBCP3, XCP1, XERICO, XERO1, XI-I, XIF, XIG, XIP1, XLG2, XLG3, XPO1A, XTH14,
XTH28, XTH8, XTH9, XYL4, XYP2, YKT61, YSL3, YSL8, ZAT, ZAT11, ZCF61, ZFP1, ZIF1, ZIFL2, ZIGA4, ZIP1, ZIP2, ZIP6, ZIP7, ZPR1

Regulon: RPP1 binding targets
Family: C2C2dof
Product: Disease resistance protein (TIR-NBS-LRR class) family
GEO sample: GSM1925190
